# meiotic chromosome condensation

Organism: Aspergillus nidulans FGSC A4
Source: Gene Ontology annotations
Aspect: biological process
Evidence codes: IBA biological aspect of ancestor; IEA electronic annotation

Compaction of chromatin structure prior to meiosis in eukaryotic cells.

Genes annotated directly (1):
- ANIA_03451 (condensin subunit YCS4): involved in, IBA; IEA

Identifier: GO:0010032
Synonyms: chromosome condensation involved in meiotic cell cycle
Parent terms: is a chromosome condensation; is a chromosome organization involved in meiotic cell cycle
